Gene set: Retina (part 3 of 4)
Species: Homo sapiens
Database: Enrichr library Jensen TISSUES
Set type: genes or proteins expressed in a tissue or cell type
Resource: http://tissues.jensenlab.org/

Genes, continued:
MLXIP, MLYCD, MMAA, MMAB, MMADHC, MMD, MME, MMGT1, MMP14, MMP16, MMP19, MMP2, MMP24, MMP25, MMRN2, MMS19, MMS22L, MMUT, MN1, MNAT1, MND1, MNDA, MNMIP1, MNT, MOAP1,
MOB1A, MOB1B, MOB2, MOB3A, MOB3B, MOB3C, MOB4, MOBP, MOCOS, MOCS1, MOCS2, MOCS3, MOG, MOGAT3, MOGS, MON1A, MON1B, MON2, MORC2, MORC3, MORC4, MORF4L1, MORF4L2, MORN4, MOSPD2,
MOSPD3, MOV10, MOXD1, MPC1, MPC2, MPDU1, MPDZ, MPG, MPHOSPH10, MPHOSPH6, MPHOSPH8, MPHOSPH9, MPI, MPIG6B, MPO, MPP1, MPP2, MPP3, MPP4, MPP7, MPPED1, MPPED2, MPRIP, MPST, MPV17,
MPV17L2, MPZL1, MRAS, MRC1, MRC2, MRE11, MREG, MRFAP1, MRFAP1L1, MRGBP, MRGPRF, MRGPRG, MRGPRX1, MRI1, MRM2, MRM3, MRNIP, MROH1, MROH2A, MROH2B, MROH7, MRPL1, MRPL11, MRPL12, MRPL13,
MRPL14, MRPL15, MRPL16, MRPL17, MRPL18, MRPL19, MRPL2, MRPL20, MRPL21, MRPL22, MRPL23, MRPL24, MRPL27, MRPL28, MRPL3, MRPL32, MRPL33, MRPL35, MRPL37, MRPL38, MRPL39, MRPL4, MRPL40, MRPL41, MRPL42,
MRPL43, MRPL44, MRPL45, MRPL47, MRPL48, MRPL49, MRPL50, MRPL52, MRPL53, MRPL54, MRPL57, MRPL58, MRPL9, MRPS10, MRPS11, MRPS12, MRPS14, MRPS15, MRPS16, MRPS17, MRPS18A, MRPS18B, MRPS18C, MRPS2, MRPS21,
MRPS22, MRPS23, MRPS24, MRPS25, MRPS26, MRPS27, MRPS28, MRPS31, MRPS33, MRPS34, MRPS35, MRPS5, MRPS6, MRPS7, MRPS9, MRRF, MRS2, MRTFA, MRTFB, MRTO4, MSANTD1, MSANTD3-TMEFF1, MSGN1, MSH2, MSH3,
MSH5, MSH6, MSI1, MSI2, MSL1, MSL2, MSL3, MSMO1, MSN, MSRA, MSRB1, MSRB2, MSRB3, MST1R, MT-ATP6, MT-ATP8, MT-CO1, MT-CO2, MT-CO3, MT-CYB, MT-ND1, MT-ND2, MT-ND3, MT-ND4, MT-ND5,
MT-ND6, MT1A, MT1B, MT1E, MT1F, MT1G, MT1H, MT1M, MT1X, MT2A, MT3, MT4, MTA1, MTA2, MTA3, MTAP, MTARC1, MTARC2, MTBP, MTCH1, MTCH2, MTCL1, MTCL2, MTCL3, MTCP1,
MTDH, MTFP1, MTFR1, MTFR1L, MTG2, MTHFD1, MTHFD1L, MTHFD2, MTHFR, MTHFS, MTHFSD, MTIF2, MTIF3, MTM1, MTMR1, MTMR10, MTMR11, MTMR12, MTMR14, MTMR2, MTMR3, MTMR4, MTMR6, MTMR7, MTMR9,
MTNAP1, MTO1, MTOR, MTPAP, MTPN, MTR, MTRES1, MTREX, MTRF1L, MTRFR, MTRR, MTSS1, MTSS2, MTURN, MTUS1, MTX1, MTX2, MTX3, MUC16, MUC19, MUC3A, MUCL1, MUL1, MUS81, MUSK,
MUSTN1, MUTYH, MVB12A, MVB12B, MVD, MVK, MVP, MX1, MX2, MXI1, MXRA5, MXRA7, MXRA8, MYADM, MYB, MYBBP1A, MYBL1, MYBL2, MYBPC1, MYBPC2, MYC, MYCBP, MYCBP2, MYCBPAP, MYD88,
MYDGF, MYEF2, MYF5, MYF6, MYG1, MYH1, MYH10, MYH11, MYH13, MYH14, MYH15, MYH2, MYH3, MYH6, MYH7, MYH7B, MYH8, MYH9, MYL1, MYL10, MYL11, MYL12A, MYL12B, MYL2, MYL3,
MYL4, MYL6, MYL6B, MYL9, MYLIP, MYLK, MYLK2, MYLK3, MYLK4, MYO10, MYO18A, MYO18B, MYO19, MYO1A, MYO1B, MYO1C, MYO1D, MYO1E, MYO1F, MYO1G, MYO3A, MYO3B, MYO5A, MYO5B, MYO5C,
MYO6, MYO7A, MYO7B, MYO9A, MYO9B, MYOC, MYOCD, MYOD1, MYOF, MYOG, MYOM1, MYOM3, MYOT, MYOZ2, MYPN, MYRF, MYRIP, MYSM1, MYT1, MZF1, MZT2A, MZT2B, N4BP1, N4BP2, N4BP2L1,
N4BP2L2, N4BP3, NAA10, NAA11, NAA15, NAA16, NAA20, NAA25, NAA30, NAA35, NAA38, NAA50, NAA60, NAAA, NAALAD2, NAALADL2, NAB1, NAB2, NACA, NACAD, NACC1, NACC2, NADK, NADK2, NADSYN1,
NAE1, NAF1, NAGA, NAGK, NAGLU, NALF2, NAMPT, NAMPTP1, NANS, NAP1L1, NAP1L2, NAP1L3, NAP1L4, NAP1L5, NAPA, NAPB, NAPEPLD, NAPG, NAPRT, NARF, NARS1, NARS2, NASP, NAT1, NAT10,
NAT14, NAT16, NAT9, NAV1, NAXD, NAXE, NBAS, NBEA, NBEAL1, NBL1, NBN, NBR1, NCALD, NCAM1, NCAM2, NCAPD2, NCAPD3, NCAPG, NCAPG2, NCBP1, NCBP2, NCBP2L, NCBP3, NCCRP1, NCDN,
NCEH1, NCF1, NCF2, NCK1, NCK2, NCKAP1, NCKAP1L, NCKIPSD, NCLN, NCOA1, NCOA2, NCOA3, NCOA4, NCOA5, NCOA6, NCOA7, NCOR1, NCOR2, NCS1, NCSTN, NDC1, NDC80, NDE1, NDEL1, NDFIP1,
NDFIP2, NDN, NDNF, NDP, NDRG1, NDRG2, NDRG3, NDRG4, NDST1, NDUFA1, NDUFA10, NDUFA11, NDUFA12, NDUFA13, NDUFA2, NDUFA3, NDUFA5, NDUFA6, NDUFA7, NDUFA8, NDUFA9, NDUFAB1, NDUFAF1, NDUFAF2, NDUFAF3,
NDUFAF4, NDUFAF5, NDUFAF6, NDUFAF7, NDUFAF8, NDUFB1, NDUFB10, NDUFB11, NDUFB2, NDUFB3, NDUFB4, NDUFB5, NDUFB6, NDUFB7, NDUFB8, NDUFB9, NDUFC1, NDUFC2, NDUFS1, NDUFS2, NDUFS3, NDUFS4, NDUFS5, NDUFS6, NDUFS7,
NDUFS8, NDUFV1, NDUFV2, NDUFV3, NEB, NEBL, NECAB1, NECAB2, NECAB3, NECAP1, NECAP2, NECTIN1, NECTIN2, NECTIN3, NEDD1, NEDD4, NEDD4L, NEDD8, NEDD9, NEFH, NEFM, NEGR1, NEIL1, NEIL2, NEK1,
NEK11, NEK2, NEK4, NEK6, NEK7, NEK9, NELFA, NELFB, NELFCD, NELFE, NELL2, NEMF, NEMP1, NENF, NEO1, NES, NET1, NETO2, NEU1, NEU3, NEURL4, NEUROD1, NEUROG1, NEXN, NF1,
NF2, NFAM1, NFASC, NFAT5, NFATC2, NFATC2IP, NFATC4, NFE2L1, NFE2L2, NFIA, NFIB, NFIC, NFIL3, NFIX, NFKB1, NFKB2, NFKBIA, NFKBIB, NFKBID, NFKBIL1, NFRKB, NFS1, NFU1, NFX1, NFXL1,
NFYA, NFYB, NFYC, NGDN, NGFR, NGLY1, NGRN, NHEJ1, NHERF1, NHERF2, NHERF4, NHLRC1, NHLRC2, NHLRC3, NHP2, NIBAN1, NIBAN2, NICOL1, NID1, NID2, NIF3L1, NIFK, NIN, NINJ1, NINL,
NIPA1, NIPA2, NIPAL1, NIPAL3, NIPAL4, NIPBL, NIPSNAP1, NIPSNAP2, NIPSNAP3A, NIPSNAP3B, NISCH, NIT1, NIT2, NKAIN4, NKAP, NKD1, NKIRAS1, NKIRAS2, NKRF, NKTR, NKX2-2, NKX2-8, NLE1, NLGN1, NLGN2,
NLGN3, NLGN4X, NLGN4Y, NLK, NLN, NLRC4, NLRP1, NLRP13, NLRX1, NMB, NMD3, NME1, NME1-NME2, NME3, NME4, NME7, NME8, NMI, NMNAT1, NMNAT3, NMRAL1, NMRK1, NMT1, NMT2, NNAT,
NNMT, NNT, NOAZFP, NOB1, NOC2L, NOC3L, NOL10, NOL11, NOL12, NOL3, NOL4, NOL4L, NOL6, NOL7, NOL9, NOLC1, NOM1, NOMO1, NOMO2, NOMO3, NONO, NOP10, NOP14, NOP16, NOP2,
NOP53, NOP56, NOP58, NOP9, NOS1, NOS1AP, NOSIP, NOSTRIN, NOTCH1, NOTCH2, NOTCH2NLA, NOTCH3, NOTCH4, NOVA1, NOVA2, NPAS3, NPAT, NPB, NPC1, NPC1L1, NPC2, NPDC1, NPEPL1, NPEPPS, NPHP3,
NPIPB3, NPLOC4, NPM1, NPM2, NPPA, NPR1, NPR2, NPRL2, NPTN, NPTX1, NPVF, NQO1, NQO2, NR1D1, NR2C2, NR2C2AP, NR2F1, NR2F2, NR2F6, NR3C1, NRAS, NRBP1, NRBP2, NRCAM, NRDC,
NRDE2, NREP, NRF1, NRGN, NRIP1, NRIP2, NRIP3, NRK, NRL, NRM, NRN1, NRP1, NRSN2, NRXN1, NRXN2, NRXN3, NSA2, NSD2, NSD3, NSDHL, NSF, NSFL1C, NSL1, NSMCE1, NSMCE2,
NSMCE3, NSMCE4A, NSMF, NSRP1, NSUN2, NSUN4, NSUN5, NT5C, NT5C1B, NT5C2, NT5C3A, NT5C3B, NT5DC1, NT5DC2, NT5DC3, NT5E, NTAN1, NTAQ1, NTHL1, NTMT1, NTN3, NTPCR, NTRK2, NTRK3, NUAK1,
NUB1, NUBP1, NUBP2, NUBPL, NUCB1, NUCB2, NUCKS1, NUCLEOLIN, NUDC, NUDCD1, NUDCD2, NUDCD3, NUDT1, NUDT10, NUDT11, NUDT12, NUDT14, NUDT15, NUDT16, NUDT16L1, NUDT19, NUDT2, NUDT21, NUDT3, NUDT4,
NUDT5, NUDT6, NUDT8, NUDT9, NUF2, NUFIP2, NUMA1, NUMB, NUMBL, NUP107, NUP133, NUP153, NUP155, NUP160, NUP188, NUP205, NUP210, NUP210L, NUP214, NUP35, NUP37, NUP42, NUP43, NUP50, NUP54,
NUP58, NUP62, NUP85, NUP88, NUP93, NUP98, NUPR1, NUTF2, NUTM2F, NVL, NWD2, NXF1, NXN, NXNL1, NXPE1, NXPH3, NXPH4, NXT1, NXT2, NYAP2, OAF, OARD1, OAS2, OAS3, OAT,
OAZ1, OAZ2, OBI1, OBSCN, OBSL1, OCA2, OCIAD1, OCIAD2, OCRL, OCSTAMP, ODAD1, ODAD3, ODC1, ODF2, ODF2L, ODR4, OFD1, OGA, OGDH, OGDHL, OGFOD1, OGFOD2, OGFR, OGFRL1, OGN,
OGT, OLA1, OLFM1, OLFM2, OLFM3, OLFML2A, OLFML2B, OLFML3, OMG, ONECUT2, OPA1, OPA3, OPCML, OPHN1, OPN1LW, OPN1MW, OPN1MW2, OPN1SW, OPTC, OPTN, OR10G7, OR1M1, OR2AE1, OR52K1, OR5T3,
ORAI1, ORAI3, ORC2, ORC3, ORC4, ORC5, ORM1, ORM2, ORMDL1, ORMDL2, ORMDL3, OS9, OSBP, OSBP2, OSBPL10, OSBPL11, OSBPL1A, OSBPL2, OSBPL3, OSBPL5, OSBPL6, OSBPL8, OSBPL9, OSCP1, OSGEP,
OSGEPL1, OSTC, OSTF1, OSTM1, OTOF, OTP, OTUB1, OTUD4, OTUD5, OTUD6B, OTUD7A, OTUD7B, OTULIN, OTX1, OTX2, OVOL3, OXA1L, OXCT1, OXCT2, OXR1, OXSM, OXSR1, OXTR, P2RX4, P2RX7,
P2RY1, P2RY12, P2RY13, P2RY6, P3H1, P3H2, P4HA1, P4HA2, P4HB, P4HTM, PA2G4, PAAF1, PABPC1, PABPC1L, PABPC1L2A, PABPC1L2B, PABPC3, PABPC4, PABPC5, PABPN1, PABPN1L, PACS1, PACS2, PACSIN1, PACSIN2,
PACSIN3, PADI1, PADI2, PADI4, PAEP, PAF1, PAFAH1B1, PAFAH1B2, PAFAH1B3, PAFAH2, PAG1, PAGE3, PAICS, PAIP1, PAIP2B, PAK1, PAK2, PAK3, PAK4, PALD1, PALLD, PALM, PALM2AKAP2, PALS1, PALS2,
PAM, PAM16, PAN2, PAN3, PANK2, PANK4, PAPLN, PAPOLA, PAPOLB, PAPOLG, PAPSS1, PAPSS2, PAQR4, PAQR6, PARD3, PARD3B, PARD6B, PARG, PARK7, PARL, PARN, PARP1, PARP10, PARP12, PARP2,
PARP4, PARP8, PARP9, PARS2, PARVA, PARVB, PASK, PATJ, PATL1, PATZ1, PAX6, PAXBP1, PAXIP1, PAXX, PBDC1, PBLD, PBRM1, PBX1, PBX2, PBX3, PBXIP1, PC, PCARE, PCBD1, PCBD2,
PCBP1, PCBP2, PCBP3, PCBP4, PCCA, PCCB, PCDH1, PCDH10, PCDH11X, PCDH11Y, PCDH12, PCDH15, PCDH18, PCDH9, PCDHAC2, PCDHB6, PCDHGC4, PCF11, PCGF2, PCGF3, PCID2, PCIF1, PCK1, PCK2, PCLO,
PCM1, PCMT1, PCMTD1, PCMTD2, PCNA, PCNP, PCNT, PCOLCE2, PCP2, PCP4, PCSK1N, PCSK2, PCSK6, PCYOX1, PCYOX1L, PCYT1A, PCYT1B, PCYT2, PDAP1, PDC, PDCD10, PDCD11, PDCD2L, PDCD4, PDCD5,
PDCD6, PDCD6IP, PDCD7, PDCL, PDCL2, PDCL3, PDE11A, PDE12, PDE1A, PDE1C, PDE2A, PDE3A, PDE4A, PDE4B, PDE4C, PDE4D, PDE4DIP, PDE5A, PDE6A, PDE6B, PDE6C, PDE6D, PDE6G, PDE6H, PDE8A,
PDE8B, PDE9A, PDGFA, PDGFB, PDGFC, PDGFRA, PDGFRB, PDHA1, PDHA2, PDHB, PDHX, PDIA2, PDIA3, PDIA4, PDIA5, PDIA6, PDK1, PDK2, PDK3, PDLIM1, PDLIM2, PDLIM3, PDLIM4, PDLIM5, PDP1,
PDPK1, PDPR, PDRG1, PDS5A, PDS5B, PDSS1, PDXDC1, PDXK, PDXP, PDZD11, PDZD2, PDZD4, PDZD8, PDZD9, PDZRN3, PEA15, PEAK1, PEBP1, PECR, PEDS1, PEF1, PEG10, PEG3, PELI1, PELO,
PELP1, PEMT, PENK, PEPD, PER1, PER2, PER3, PES1, PEX1, PEX10, PEX11B, PEX11G, PEX12, PEX14, PEX16, PEX19, PEX2, PEX3, PEX5, PEX5L, PEX6, PEX7, PFAS, PFDN1, PFDN2,
PFDN4, PFDN5, PFDN6, PFKFB1, PFKFB2, PFKFB3, PFKFB4, PFKL, PFKM, PFKP, PFN1, PFN2, PGAM1, PGAM2, PGAM4, PGAP1, PGAP2, PGAP3, PGAP4, PGAP6, PGBD2, PGBD3, PGBD5, PGD, PGGT1B,
PGK1, PGK2, PGLS, PGM1, PGM2, PGM2L1, PGM3, PGM5, PGP, PGRMC1, PGRMC2, PGS1, PHACTR1, PHACTR3, PHAF1, PHAX, PHB1, PHB2, PHC1, PHC2, PHC3, PHF1, PHF10, PHF11, PHF12,
PHF14, PHF2, PHF20, PHF20L1, PHF21A, PHF21B, PHF23, PHF24, PHF3, PHF5A, PHF6, PHF8, PHGDH, PHIP, PHKA1, PHKA2, PHKB, PHKG1, PHKG2, PHLDA1, PHLDA2, PHLDA3, PHLDB1, PHLDB2, PHLPP1,
PHLPP2, PHOX2A, PHOX2B, PHPT1, PHRF1, PHYH, PHYHD1, PHYHIP, PHYKPL, PI16, PI4K2B, PI4KA, PI4KB, PIANP, PIAS1, PIAS2, PIAS4, PIBF1, PICALM, PICK1, PID1, PIEZO1, PIGB, PIGC, PIGG,
PIGH, PIGK, PIGM, PIGO, PIGP, PIGR, PIGS, PIGT, PIGU, PIGV, PIGX, PIH1D1, PIK3C2A, PIK3C2B, PIK3C3, PIK3CA, PIK3CB, PIK3CD, PIK3CG, PIK3IP1, PIK3R1, PIK3R2, PIK3R3, PIK3R4, PIKFYVE,
PILRB, PIM2, PIN1, PIN4, PINK1, PIP, PIP4K2A, PIP4K2B, PIP4K2C, PIP4P1, PIP4P2, PIP5K1A, PIP5K1B, PIP5K1C, PIP5KL1, PIPOX, PIR, PISD, PITHD1, PITPNA, PITPNB, PITPNC1, PITPNM1, PITPNM2, PITPNM3,
PITRM1, PITX2, PIWIL4, PJA1, PJA2, PJVK, PKD1, PKD2, PKHD1, PKHD1L1, PKIA, PKIB, PKIG, PKLR, PKM, PKN1, PKN2, PKN3, PKNOX2, PKP1, PKP2, PKP3, PKP4, PLA1A, PLA2G12A,
PLA2G15, PLA2G2A, PLA2G2C, PLA2G4C, PLA2G5, PLA2G6, PLA2R1, PLAA, PLAAT3, PLAAT4, PLAC8L1, PLAGL1, PLAT, PLAUR, PLBD1, PLBD2, PLCB1, PLCB2, PLCB3, PLCB4, PLCD1, PLCD3, PLCD4, PLCE1, PLCG1,
PLCG2, PLCH1, PLCH2, PLCL1, PLCL2, PLCXD1, PLCXD2, PLD2, PLD3, PLD5, PLD6, PLEC, PLEK2, PLEKHA1, PLEKHA2, PLEKHA3, PLEKHA5, PLEKHA6, PLEKHA7, PLEKHB1, PLEKHB2, PLEKHD1, PLEKHF1, PLEKHF2, PLEKHG1,
PLEKHG2, PLEKHG4, PLEKHG5, PLEKHG6, PLEKHH2, PLEKHH3, PLEKHJ1, PLEKHM1, PLEKHM2, PLEKHO1, PLEKHO2, PLG, PLGRKT, PLIN2, PLIN3, PLK3, PLLP, PLOD1, PLOD2, PLOD3, PLP1, PLP2, PLPBP, PLPP1, PLPP2,
PLPP3, PLPP6, PLPP7, PLPPR1, PLPPR2, PLRG1, PLS1, PLS3, PLSCR1, PLSCR3, PLSCR4, PLTP, PLVAP, PLXDC1, PLXDC2, PLXNA1, PLXNA2, PLXNA3, PLXNA4, PLXNB1, PLXNB2, PLXNB3, PLXNC1, PLXND1, PM20D2,
PMEL, PMEPA1, PMF1, PMFBP1, PML, PMM1, PMM2, PMP2, PMP22, PMPCA, PMPCB, PMS2, PMVK, PNISR, PNKD, PNKP, PNMA1, PNMA2, PNMA3, PNMA6A, PNMA8A, PNMA8B, PNN, PNO1, PNP,
PNPLA2, PNPLA4, PNPLA5, PNPLA6, PNPLA8, PNPO, PNPT1, PNRC1, PNRC2, POC1B, PODXL, PODXL2, POFUT1, POFUT2, POFUT3, POGK, POGLUT1, POGLUT2, POGLUT3, POGZ, POLA2, POLB, POLD1, POLD2, POLD3,
POLD4, POLDIP3, POLE3, POLE4, POLG, POLI, POLL, POLN, POLR1A, POLR1B, POLR1C, POLR1D, POLR1G, POLR2A, POLR2B, POLR2C, POLR2D, POLR2E, POLR2F, POLR2G, POLR2H, POLR2J, POLR2J3, POLR2K, POLR2L,
POLR3A, POLR3B, POLR3C, POLR3D, POLR3E, POLR3F, POLR3GL, POLR3H, POLR3K, POLRMT, POM121, POM121C, POMGNT1, POMGNT2, POMP, POMT1, POMT2, POMZP3, PON1, PON2, POP1, POP4, POP5, POP7, POR,
PORCN, POSTN, POT1, POTEB, POTEC, POTEF, POTEG, POTEH, POTEI, POTEJ, POTEM, POU2F1, POU2F2, POU2F3, POU6F2, PP2D1, PPA1, PPA2, PPARD, PPARG, PPAT, PPCDC, PPCS, PPDPF, PPEF2,
PPFIA1, PPFIA2, PPFIA3, PPFIA4, PPFIBP1, PPHLN1, PPIA, PPIAL4C, PPIAL4G, PPIB, PPIC, PPID, PPIE, PPIF, PPIG, PPIH, PPIL1, PPIL2, PPIL3, PPIL4, PPIP5K1, PPIP5K2, PPL, PPM1A, PPM1B,
PPM1E, PPM1F, PPM1G, PPM1H, PPM1J, PPM1K, PPM1L, PPM1N, PPME1, PPOX, PPP1CA, PPP1CB, PPP1CC, PPP1R10, PPP1R11, PPP1R12A, PPP1R12B, PPP1R12C, PPP1R13B, PPP1R14A, PPP1R14B, PPP1R16A, PPP1R16B, PPP1R1A, PPP1R1B,
PPP1R2, PPP1R21, PPP1R37, PPP1R3B, PPP1R3C, PPP1R3D, PPP1R3F, PPP1R7, PPP1R8, PPP1R9A, PPP2CA, PPP2CB, PPP2R1A, PPP2R1B, PPP2R2A, PPP2R2B, PPP2R2C, PPP2R2D, PPP2R3A, PPP2R5A, PPP2R5B, PPP2R5C, PPP2R5D, PPP2R5E, PPP3CA,
PPP3CB, PPP3CC, PPP3R1, PPP4C, PPP4R1, PPP4R2, PPP4R3A, PPP4R3B, PPP4R4, PPP5C, PPP5D1P, PPP6C, PPP6R1, PPP6R2, PPP6R3, PPRC1, PPT1, PPT2, PPTC7, PPWD1, PQBP1, PRADC1, PRAF2, PRAM1, PRCC,
PRCD, PRCP, PRDM10, PRDM11, PRDM14, PRDM15, PRDM2, PRDM4, PRDM8, PRDX1, PRDX2, PRDX3, PRDX4, PRDX5, PRDX6, PREB, PRELID1, PRELID3B, PRELP, PREP, PREPL, PREX1, PREX2, PRICKLE1, PRICKLE2,
PRICKLE3, PRICKLE4, PRIM1, PRIMPOL, PRKAA1, PRKAA2, PRKAB1, PRKAB2, PRKACA, PRKACB, PRKACG, PRKAG1, PRKAG2, PRKAR1A, PRKAR1B, PRKAR2A, PRKAR2B, PRKCA, PRKCB, PRKCD, PRKCE, PRKCG, PRKCH, PRKCI, PRKCQ,
PRKCSH, PRKCZ, PRKD1, PRKD2, PRKD3, PRKDC, PRKG1, PRKG2, PRKRA, PRKRIP1, PRKX, PRL, PRMT1, PRMT2, PRMT5, PRMT6, PRMT7, PRMT8, PRMT9, PRNP, PROC, PROCR, PRODH, PROM1, PROS1,
PROSER2, PROX1, PRP4K, PRPF18, PRPF19, PRPF3, PRPF31, PRPF38A, PRPF38B, PRPF39, PRPF4, PRPF40A, PRPF40B, PRPF6, PRPF8, PRPH, PRPH2, PRPS1, PRPS1L1, PRPS2, PRPSAP1, PRPSAP2, PRR11, PRR12, PRR13,
PRR14, PRR25, PRR3, PRR7, PRRC1, PRRC2A, PRRC2B, PRRC2C, PRRG1, PRRT1, PRRT2, PRRT3, PRRX1, PRRX2, PRSS1, PRSS23, PRSS27, PRSS3, PRSS48, PRSS54, PRTFDC1, PRTN3, PRUNE1, PRUNE2, PRXL2B,
PSAP, PSAT1, PSD, PSD2, PSD3, PSD4, PSEN1, PSEN2, PSENEN, PSIP1, PSMA1, PSMA2, PSMA3, PSMA4, PSMA5, PSMA6, PSMA7, PSMA8, PSMB1, PSMB10, PSMB2, PSMB3, PSMB4, PSMB5, PSMB6,
PSMB7, PSMB8, PSMB9, PSMC1, PSMC2, PSMC3, PSMC4, PSMC5, PSMC6, PSMD1, PSMD10, PSMD11, PSMD12, PSMD13, PSMD14, PSMD2, PSMD3, PSMD4, PSMD5, PSMD6, PSMD7, PSMD8, PSMD9, PSME1, PSME2,
PSME3, PSME3IP1, PSME4, PSMF1, PSMG1, PSMG2, PSMG3, PSMG4, PSPC1, PSPH, PSRC1, PSTK, PSTPIP2, PTAR1, PTBP1, PTBP2, PTBP3, PTCD1, PTCD2, PTCD3, PTCH1, PTDSS1, PTDSS2, PTEN, PTER,
PTGDS, PTGES2, PTGES3, PTGES3L-AARSD1, PTGFRN, PTGR1, PTGR2, PTGR3, PTGS1, PTGS2, PTK2, PTK2B, PTK6, PTK7, PTMA, PTMS, PTN, PTOV1, PTP4A1, PTP4A2, PTP4A3, PTPA, PTPMT1, PTPN1, PTPN11,
PTPN12, PTPN13, PTPN18, PTPN2, PTPN23, PTPN4, PTPN6, PTPN9, PTPRA, PTPRB, PTPRC, PTPRD, PTPRE, PTPRF, PTPRG, PTPRJ, PTPRK, PTPRM, PTPRN, PTPRN2, PTPRS, PTPRU, PTPRZ1, PTRH2, PTRHD1,
PTS, PTTG1IP, PTX3, PUDP, PUF60, PUM1, PUM2, PUM3, PURA, PURB, PURG, PUS1, PUS7, PUS7L, PUSL1, PVALB, PVR, PWP1, PWP2, PWWP2A, PXDC1, PXDN, PXK, PXN, PYCARD,
PYCR1, PYCR2, PYCR3, PYGB, PYGL, PYGM, PYGO1, PYGO2, PYM1, PYROXD1, PYROXD2, PZP, QARS, QDPR, QKI, QNG1, QPCT, QPCTL, QPRT, QRICH1, QRICH2, QRSL1, QSOX1, QSOX2, QTRT1,
QTRT2, R3HCC1, R3HDM2, R3HDM4, RAB10, RAB11A, RAB11B, RAB11FIP3, RAB11FIP5, RAB12, RAB13, RAB14, RAB15, RAB18, RAB19, RAB1A, RAB1B, RAB20, RAB21, RAB22A, RAB23, RAB24, RAB25, RAB26, RAB27A,
RAB28, RAB29, RAB2A, RAB2B, RAB30, RAB31, RAB32, RAB33A, RAB33B, RAB34, RAB35, RAB36, RAB37, RAB38, RAB39A, RAB39B, RAB3A, RAB3B, RAB3C, RAB3D, RAB3GAP1, RAB3GAP2, RAB3IL1, RAB3IP, RAB40B,
RAB41, RAB4A, RAB4B, RAB4BP, RAB5A, RAB5B, RAB5C, RAB6A, RAB6B, RAB6C, RAB7A, RAB8A, RAB8B, RAB9A, RAB9B, RABAC1, RABEP1, RABEP2, RABEPK, RABGAP1, RABGAP1L, RABGGTA, RABGGTB, RABIF, RABL2A,
RABL2B, RABL3, RABL6, RAC1, RAC2, RAC3, RACK1, RAD17, RAD18, RAD21, RAD21L1, RAD23A, RAD23B, RAD50, RAD51B, RAD52, RAD54L, RAD54L2, RAD9A, RAE1, RAF1, RAG2, RAI1, RAI14, RAI2,
RALA, RALB, RALBP1, RALGAPA1, RALGAPA2, RALGAPB, RALGDS, RALGPS2, RALY, RALYL, RAMAC, RAMP1, RAMP2, RAMP3, RAN, RANBP1, RANBP10, RANBP2, RANBP3, RANBP6, RANBP9, RANGAP1, RANGRF, RAP1A, RAP1B,
RAP1GAP, RAP1GAP2, RAP1GDS1, RAP2A, RAP2B, RAP2C, RAPGEF1, RAPGEF2, RAPGEF3, RAPGEF4, RAPGEF5, RAPH1, RARRES1, RARRES2, RARS1, RARS2, RASA1, RASA2, RASA4, RASA4B, RASAL1, RASAL2, RASAL3, RASEF, RASGRF1,
RASGRF2, RASGRP1, RASGRP2, RASGRP3, RASL12, RASSF2, RASSF4, RASSF8, RAVER1, RAX, RAX2, RB1, RB1CC1, RBBP4, RBBP5, RBBP6, RBBP7, RBBP8NL, RBBP9, RBCK1, RBFOX1, RBFOX2, RBFOX3, RBIS, RBKS,
RBL2, RBM10, RBM12, RBM12B, RBM14, RBM15, RBM15B, RBM17, RBM19, RBM20, RBM22, RBM23, RBM25, RBM26, RBM27, RBM28, RBM3, RBM33, RBM34, RBM38, RBM39, RBM42, RBM45, RBM47, RBM4B,
RBM5, RBM6, RBM7, RBM8A, RBMS1, RBMS3, RBMX, RBMX2, RBMXL1, RBMXL2, RBMXL3, RBP1, RBP3, RBP4, RBP5, RBP7, RBPJ, RBPMS, RBSN, RCAN1, RCAN2, RCAN3, RCBTB1, RCBTB2, RCC1,
RCC1L, RCC2, RCE1, RCHY1, RCL1, RCN1, RCN2, RCOR1, RCOR2, RCOR3, RCSD1, RCVRN, RD3, RDH10, RDH11, RDH12, RDH13, RDH14, RDH5, RDH8, RDX, REC114, RECK, RECQL, RECQL5,
REEP1, REEP2, REEP3, REEP4, REEP5, REEP6, REG3A, REG3G, REL, RELA, RELCH, RELL1, RELN, REM1, RENBP, REPIN1, REPS1, REPS2, RER1, RERE, RERG, REST, RET, RETREG1, RETREG2,
RETREG3, RETSAT, REV1, REV3L, REXO2, REXO4, RFC1, RFC2, RFC3, RFC4, RFC5, RFFL, RFK, RFT1, RFTN1, RFTN2, RFX1, RFX5, RFXAP, RGCC, RGL1, RGL2, RGMA, RGN, RGP1,
RGPD1, RGPD2, RGPD3, RGPD4, RGPD5, RGPD6, RGPD8, RGR, RGS1, RGS10, RGS12, RGS18, RGS2, RGS20, RGS22, RGS3, RGS5, RGS6, RGS7, RGS7BP, RGS8, RGS9, RGS9BP, RHBDD1, RHBDD2,
RHBDD3, RHBDL1, RHBDL3, RHCE, RHD, RHEB, RHNO1, RHO, RHOA, RHOB, RHOBTB1, RHOBTB2, RHOBTB3, RHOC, RHOG, RHOJ, RHOQ, RHOT1, RHOT2, RHPN1, RHPN2, RIBC1, RIC8A, RIC8B, RICTOR,
RIDA, RIF1, RIGI, RILPL1, RILPL2, RIMBP2, RIMBP3, RIMBP3B, RIMBP3C, RIMKLA, RIMOC1, RIMS1, RIMS2, RIMS3, RIN1, RIN2, RING1, RINT1, RIOK1, RIOK2, RIOK3, RIOX2, RIPK1, RIPK2, RIPK4,
RIPOR1, RIPOR3, RIT1, RLBP1, RLF, RMC1, RMDN1, RMDN2, RMDN3, RMND1, RMND5A, RMP64, RNASE1, RNASEH1, RNASEH2A, RNASEH2C, RNASEK-C17orf49, RNASEL, RND3, RNF10, RNF103, RNF11, RNF113A, RNF113B, RNF114,
RNF115, RNF121, RNF123, RNF126, RNF13, RNF130, RNF135, RNF138, RNF139, RNF14, RNF141, RNF144A, RNF146, RNF149, RNF157, RNF167, RNF17, RNF170, RNF175, RNF185, RNF187, RNF19B, RNF2, RNF20, RNF207,
RNF213, RNF214, RNF216, RNF220, RNF25, RNF26, RNF31, RNF34, RNF38, RNF4, RNF40, RNF44, RNF5, RNF7, RNF8, RNFT2, RNGTT, RNH1, RNMT, RNPC3, RNPEP, RNPEPL1, RNPS1, RO60, ROBO1,
ROCK1, ROCK2, ROGDI, ROM1, ROMO1, ROR2, RORA, RORB, RORC, ROS1, RP1, RP1-241P17, RP1L1, RP2, RPA1, RPA2, RPA3, RPAIN, RPAP1, RPAP2, RPAP3, RPE, RPE65, RPF2, RPGR,
RPGRIP1, RPGRIP1L, RPH3A, RPL10, RPL10A, RPL10L, RPL11, RPL12, RPL13, RPL13A, RPL14, RPL15, RPL17-C18orf32, RPL18, RPL18A, RPL19, RPL21, RPL22, RPL22L1, RPL23, RPL23A, RPL24, RPL26, RPL26L1, RPL27,
RPL27A, RPL28, RPL29, RPL3, RPL30, RPL31, RPL32, RPL34, RPL35, RPL35A, RPL36, RPL36A, RPL36AL, RPL37, RPL37A, RPL38, RPL39, RPL3L, RPL4, RPL41, RPL5, RPL6, RPL7, RPL7A, RPL7L1,
RPL8, RPL9, RPLP0, RPLP1, RPLP2, RPN1, RPN2, RPP14, RPP25, RPP30, RPP38, RPP40, RPRD1A, RPRD1B, RPRD2, RPS10, RPS11, RPS12, RPS13, RPS14, RPS15, RPS15A, RPS16, RPS17, RPS18,
RPS19, RPS19BP1, RPS2, RPS20, RPS21, RPS23, RPS24, RPS25, RPS26, RPS27, RPS27A, RPS27L, RPS28, RPS29, RPS3, RPS3A, RPS4X, RPS4Y1, RPS4Y2, RPS5, RPS6, RPS6KA1, RPS6KA2, RPS6KA3, RPS6KA4,
RPS6KA5, RPS6KA6, RPS6KB1, RPS6KB2, RPS6KC1, RPS7, RPS8, RPS9, RPSA, RPSA2, RPTOR, RPUSD2, RPUSD3, RRAGA, RRAGB, RRAGC, RRAGD, RRAS, RRAS2, RRBP1, RREB1, RRH, RRM1, RRM2, RRM2B,
RRP1, RRP12, RRP15, RRP1B, RRP36, RRP7A, RRP8, RRP9, RRS1, RS1, RSAD1, RSBN1, RSBN1L, RSF1, RSL1D1, RSL24D1, RSPH1, RSPH10B, RSPH10B2, RSPH4A, RSPH6A, RSPO2, RSPRY1, RSRC1, RSRC2,
RSRP1, RSU1, RTBDN, RTCA, RTCB, RTF1, RTF2, RTKN, RTL3, RTL6, RTL8A, RTL8B, RTL8C, RTN1, RTN2, RTN3, RTN4, RTN4IP1, RTRAF, RTTN, RUBCNL, RUFY1, RUFY2, RUFY3, RUNDC3A,
RUSC1, RUSC2, RUSF1, RUVBL1, RUVBL2, RWDD1, RWDD2A, RWDD3, RWDD4, RXRA, RXRB, RYBP, RYK, RYR2, S100A1, S100A10, S100A11, S100A13, S100A16, S100A4, S100A5, S100A6, S100A8, S100A9, S100B,
S1PR1, SAA1, SAA2, SAAL1, SACK1A, SACK1B, SACK1D, SACM1L, SACS, SAE1, SAFB, SAFB2, SAG, SALL2, SAMD1, SAMD10, SAMD11, SAMD14, SAMD4B, SAMD7, SAMD9, SAMD9L, SAMHD1, SAMM50, SAMSN1,
SANBR, SAP130, SAP18, SAP30, SAP30BP, SAP30L, SAPCD1, SAR1A, SAR1B, SARAF, SARDH, SARM1, SARNP, SARS1, SARS2, SART1, SART3, SASH1, SASH3, SAT1, SAT2, SATB1, SATL1, SAXO6, SAYSD1,
SBDS, SBF1, SBF2, SBNO1, SBNO2, SBSPON, SC5D, SCAF1, SCAF11, SCAF4, SCAF8, SCAI, SCAMP2, SCAMP3, SCAMP4, SCAMP5, SCAND3, SCAP, SCAPER, SCARB1, SCARB2, SCARF2, SCCPDH, SCD, SCD5,
SCEL, SCFD1, SCFD2, SCG2, SCG3, SCG5, SCGB1C1, SCGN, SCIN, SCLT1, SCLY, SCMH1, SCML2, SCN10A, SCN1B, SCN2A, SCN2B, SCN3B, SCN4A, SCN5A, SCN7A, SCNM1, SCNN1A, SCNN1G, SCO1,
SCO2, SCOC, SCP2, SCP2D1, SCPEP1, SCRG1, SCRIB, SCRN1, SCRN2, SCRN3, SCYL1, SCYL2, SCYL3, SDC2, SDC4, SDCBP, SDE2, SDF2, SDF2L1, SDF4, SDHA, SDHAF1, SDHAF2, SDHAF3, SDHAF4
